scleral disease
Homo sapiens, Alliance of Genome Resources disease annotations

An eye disease that affects the sclera, which is the white fibrous outer layer of the eyeball.

Identifier: DOID:11343
Synonyms: sclera disease; sclera diseases; scleral diseases
Parent terms: is a eye disease
Child terms with annotated genes: brittle cornea syndrome 2 (1); scleritis (1)
Evidence codes: IEA electronic annotation

Associated genes (1):
- EXOSC1 (exosome component 1): implicated via orthology, IEA based on CSL4 (Sce)

Further genes annotated to more specific terms (2):
PRDM5 TNF
